Organism: Caenorhabditis elegans
Source: WormEnrichr library GO Biological Process AutoRIF Predicted zscore
Set type: genes predicted for the term from their co-expression with genes already linked to it

Genes (200):
rabr-1, spc-1, gpb-2, ten-1, T10B5.4, selt-1.1, ugt-50, ina-1, chd-7, dgn-1, C52B9.8, chts-1, dsh-1, Y110A2AL.4, mnp-1, unc-3, F09C8.2, sto-1, W04A8.4, igcm-4, kal-1, mps-2, cnt-2, C05E11.3, pptr-1,
wdr-60, rga-2, C06E1.1, ced-11, fkb-7, F47G4.4, set-20, ddr-2, F53B3.5, dyf-7, cyp-23A1, mls-2, hmg-1.2, plx-2, C29A12.6, agr-1, C16D9.3, ZK792.7, bath-38, sorf-1, lron-11, ceh-31, his-24, arrd-4, grdn-1,
lit-1, F38B6.3, ast-1, twf-2, ZK484.3, flcn-1, skr-21, mab-20, bet-2, C05D9.7, unc-115, F26E4.7, Y71A12B.18, lgl-1, ncam-1, cbp-1, lim-7, kap-1, bbs-9, fox-1, rig-5, ncx-3, F59B2.8, fbxb-114, eya-1,
cfz-2, epc-1, vab-3, miz-1, C11H1.7, puf-9, syd-2, F46H5.4, daf-19, zfp-1, R02D5.1, plr-1, sax-3, C06B8.7, F53G2.1, ceh-58, F48E3.6, C05C8.5, ldb-1, W03G11.4, cutl-9, ptp-3, hil-3, lsm-3, dip-2,
pha-4, ceh-6, ceh-20, inx-2, zmp-5, dlg-1, dyf-1, sfrp-1, atf-6, lgc-47, eyg-1, nra-3, marc-4, Y105E8A.34, igcm-3, dpy-21, ceh-27, gei-4, tbx-2, nab-1, sox-2, ceh-36, gogo-1, F35D2.3, ebax-1,
K01A2.3, mig-2, C16H3.3, set-19, mec-8, sup-37, dpy-22, afd-1, cwn-2, nphp-1, inx-3, epn-1, C44H9.7, EGAP9.3, T09B4.5, hbl-1, let-526, ceh-30, ZK512.1, unc-5, mbk-2, dmd-5, ceh-22, dpy-27, mks-3,
osm-12, unc-84, dma-1, scpl-3, ttyh-1, swan-2, F18A11.2, dmd-4, hlh-14, tol-1, hmr-1, syd-9, F19G12.11, F13E9.11, K04B12.2, T26C12.3, nlr-1, ceh-34, lin-66, EEED8.15, spat-3, unc-24, K09F5.6, pbrm-1, pxd-1,
hmp-1, C17G1.5, let-19, fbxb-101, tctn-1, cht-1, F14B4.1, egl-30, spig-12, tsp-17, C08F1.11, C56G2.4, F20C5.6, din-1, fbxb-77, ifa-3, mig-10, faxc-1, hpk-1, ces-1, coh-1, F33E2.5, unc-62, F52G3.1, mig-13

Set: cellular polysaccharide catabolic process (GO:0044247)
